achromatopsia 4
Homo sapiens, GenCC gene-disease validity submissions

Identifier: MONDO:0013465

Genes (1):
- GNAT2 (G protein subunit alpha transducin 2): moderate (autosomal recessive, Ambry Genetics); strong (autosomal recessive, Labcorp Genetics (formerly Invitae)) PMID:12077706 PMID:21107338; definitive (autosomal recessive, G2P) PMID:31058429; strong (autosomal recessive, PanelApp Australia) PMID:17251445 PMID:32203983
